Organism: Homo sapiens
Source: Harmonizome dataset GO Biological Process Annotations 2025
Set type: biological process
Association: gene-biological process associations from curated gene annotations
Measurement: association by literature curation

Genes (250):
PLET1, HSPA8, RORA, PDGFC, ELP5, MYO1E, CCL24, ACTG1, PTP4A1, CSF1R, CFAP20, TIAM1, SEMA7A, PTK2B, DAAM2, NEDD9, MDK, ZNF703, CCL3, LRRC15, CASP8, PECAM1, TGFB1, CBLL1, CPNE3,
ANGPTL3, F2RL1, SEMA5A, EGF, PROC, CLSTN1, DDRGK1, HSPA5, CCL4, CDC42, CCR7, SEMA3G, TRADD, LAMB1, SOD2, RICTOR, PDGFB, XCL2, CCL19, SEMA5B, PDGFRA, CAV1, PRKCA, KIT, SNAI2,
VEGFA, EGFR, TRIM32, ITGAX, SNAI1, ELP6, ADAM10, RDX, WASHC1, CX3CL1, EPHA2, NOTCH1, RHOD, AIF1, HAS2, NTRK3, FAM89B, PIK3R3, SERPINB3, CCL14, CARMIL2, SEMA4G, SH3RF2, IGSF8, CASS4,
ITGB1, RACK1, DRD1, CCL21, MAP4K4, LEF1, ADAM9, CEACAM6, DUOXA2, GLI1, MAZ, CCDC25, PPP3CA, RHOC, CEMIP, FLT4, KDR, RIPOR1, CCL26, PDCD10, CCL7, CCL23, PDGFRB, ACTN4, SPOCK2,
CCL15, NTF3, TWIST2, TCAF2, EPHA1, TJP1, PODXL, CXCR4, COL1A1, CDH13, CHGA, SEMA3A, FGF1, SPRY2, PPM1F, ELP3, ITGA6, PDPN, FSHB, SEMA3B, GPNMB, MYLK, THBS1, LAMC2, CCL13,
CAVIN1, F2R, TRIP6, CDH5, EPHB2, SEMA3F, SEMA3D, SYNPO2, PDGFD, SMOX, FAM110A, MMP14, GRB7, VSIR, CCL5, SEMA6D, CCAR1, ACVR1, SOS1, AKT1, FERMT3, CCL25, CARMIL1, PINK1, GPER1,
PDGFA, CLEC7A, F3, FAM110C, GCNT2, UBE2I, MMP7, CTSH, SEMA6C, SEMA3C, FER, IL4, CCL2, AKT2, CCL8, BMP2, SPHK1, IGF1, SPAG9, RET, STAT3, EDN1, CCL3L1, CRIPTO3, IL1B,
EZH2, TGFBR1, SUN2, PKN1, GRN, BCAR1, WNT5B, VIL1, SMIM22, MYOC, TWIST1, CCL16, HBEGF, CCL4L1, CREB3L4, EPHA4, MYADM, SEMA6B, CLDN1, STX4, SACK1H, FAM107A, ADRA2A, XBP1, CCR1,
CEP43, DAB2, CIB1, CCL22, CCL18, PLAU, SEMA4D, C1QTNF8, SEMA4C, FYCO1, FERMT2, ZNF268, DUOX2, HRAS, SYNE2, FGR, CCL11, F7, SDCBP, SEMA4B, SEMA4F, INSR, CD151, ARHGEF39, PHPT1,
PTK2, ATM, MIEN1, ZNF304, NUMB, MGAT5, DUOX1, SEMA3E, CXCL16, CLDN4, FLT1, IGF1R, SEMA4A, CCL1, CLDN3, ROCK2, CSF1, XCL1, NTN1, CXCL12, ADAM17, FZD4, LGR6, TMSB15C, INS

Set: positive regulation of cell motility
Any process that activates or increases the frequency, rate or extent of cell motility. (Gene Ontology, GO_2000147)
Link: http://amigo.geneontology.org/amigo/term/GO:2000147
